integrin alphaL-beta2 complex
Sus scrofa, Gene Ontology annotations

An integrin complex that comprises one alphaL subunit and one beta2 subunit.

Identifier: GO:0034687
Synonyms: alphaL-beta2 integrin complex
Parent terms: is a integrin complex
Aspect: cellular component
Evidence codes: IBA biological aspect of ancestor; IEA electronic annotation

Genes annotated directly (2):
- ITGAL (integrin subunit alpha L): part of, IBA; IEA
- ITGB2 (integrin subunit beta 2): part of, IEA
